# endoplasmic reticulum calcium ion homeostasis

Organism: Rattus norvegicus
Source: Gene Ontology annotations
Aspect: biological process
Evidence codes: IBA biological aspect of ancestor; IDA direct assay; IEA electronic annotation; ISO sequence orthology; ISS sequence or structural similarity

Any process involved in the maintenance of an internal steady state of calcium ions within the endoplasmic reticulum of a cell or between the endoplasmic reticulum and its surroundings.

Genes annotated directly (10):
- Atp2a2 (ATPase sarcoplasmic/endoplasmic reticulum Ca2+ transporting 2): involved in, ISO
- Atp2a3 (ATPase sarcoplasmic/endoplasmic reticulum Ca2+ transporting 3): involved in, IDA PMID:11956212
- Bak1 (BCL2-antagonist/killer 1): involved in, IEA
- Camk2d (calcium/calmodulin-dependent protein kinase II delta): involved in, IDA (occurs in regular ventricular cardiac myocyte; occurs in sarcoplasmic reticulum) PMID:12676813
- Ccdc47 (coiled-coil domain containing 47): involved in, IEA; ISS; ISO
- Clcc1 (chloride channel CLIC-like 1): involved in, IBA; ISO
- Herpud1 (homocysteine inducible ER protein with ubiquitin like domain 1): involved in, IBA; IEA; ISO
- Psen1 (presenilin 1): acts upstream of or within, ISO | acts upstream of or within positive effect, ISO | involved in, ISS; ISO
- Selenok (selenoprotein K): involved in, IBA
- Tmco1 (transmembrane and coiled-coil domains 1): involved in, IEA; ISS; IBA; ISO

Genes annotated directly: involved in, IEA; ISO (5):
Pml, Kcnk16, Wfs1, Pacs2, Kctd17

Genes annotated directly: acts upstream of or within, ISO (5):
Bcl2 Grina Itpr1 Psen2 Tmbim6

Further genes annotated to more specific terms (9):
- AABR07005775.1
- App (amyloid beta precursor protein)
- Atp2a1 (ATPase sarcoplasmic/endoplasmic reticulum Ca2+ transporting 1)
- Bax (BCL2 associated X, apoptosis regulator)
- Dmtn (dematin actin binding protein)
- Rap1gds1 (Rap1 GTPase-GDP dissociation stimulator 1)
- Tgm2 (transglutaminase 2)
- Thada (THADA, armadillo repeat containing)
- Tmtc4 (transmembrane O-mannosyltransferase targeting cadherins 4)

Identifier: GO:0032469
Synonyms: calcium ion homeostasis in endoplasmic reticulum; calcium ion homeostasis in ER; endoplasmic reticulum calcium ion concentration regulation; ER calcium ion concentration regulation; ER calcium ion homeostasis; regulation of calcium ion concentration in endoplasmic reticulum
Parent terms: is a intracellular calcium ion homeostasis
Child terms with annotated genes: positive regulation of endoplasmic reticulum calcium ion concentration (4); negative regulation of endoplasmic reticulum calcium ion concentration (7); smooth endoplasmic reticulum calcium ion homeostasis (3)
